# Kinome_907

Organism: Homo sapiens
Source: DSigDB
Evidence: kinase inhibitor profiling, Roche panel

Targets (1):
- CDC7 (cell division cycle 7): Ki 12.5893 nM
